Organism: Drosophila melanogaster
Source: Alliance of Genome Resources curated wild-type expression

Genes expressed here (1):
- Psn (Presenilin): (third instar larval stage, immunohistochemistry) PMID:19519249

Structure: posterior notal wing process
Posteriorly located process of the scutum that extends to into the wing hinge where it articulates with the 1st and 4th axillary sclerites.
Identifier: FBbt:00004586
Synonyms: PNWP
Parent terms: is a notal wing process
